Phenotype: regulation of mitotic cell cycle, embryonic
Species: Danio rerio
Database: ZFIN single-gene phenotypes, by affected structure or process
Description: Any process that modulates the frequency, rate or extent of replication and segregation of genetic material in the embryo.
Identifier: GO:0009794
Synonyms: embryonic mitotic cell cycle modulation; embryonic mitotic cell cycle regulation; modulation of embryonic mitotic cell cycle progression; regulation of embryonic mitotic cell cycle; regulation of embryonic mitotic cell cycle progression; regulation of progression through embryonic mitotic cell cycle
Parent terms: is a regulation of mitotic cell cycle
Regulates: regulates mitotic cell cycle, embryonic
Aspect: biological process

Genes whose perturbation gives this phenotype (7):
- cdkn1a (cyclin dependent kinase inhibitor 1A): (disrupted) AB + MO1-cdkn1a ZDB-PUB-090330-4
- cdt1 (chromatin licensing and DNA replication factor 1): (disrupted) AB + MO2-cdt1 ZDB-PUB-090330-4
- gmnn (geminin DNA replication inhibitor): (disrupted) AB + MO2-gmnn ZDB-PUB-090330-4
- gnl2 (G protein nucleolar 2): (process quality) gnl2<bw41c/bw41c> ZDB-PUB-110524-17
- gnl3 (G protein nucleolar 3): (process quality) gnl3<hu3259/hu3259> ZDB-PUB-110524-17
- h2af1al (H2A histone family member 1a like): (disrupted) WT + MO1-h2af1al ZDB-PUB-130903-47
- mcm5 (minichromosome maintenance complex component 5): (disrupted) AB + MO1-mcm5 ZDB-PUB-090330-4
